GLAUCINE
Homo sapiens, Probes & Drugs

Targets (15):
- MAPT (microtubule associated protein tau): biochemical pActivity 4.85
- AMPC: biochemical pActivity 4.3
- KDM4E (lysine demethylase 4E): biochemical pActivity 4.55
- RAD51 (RAD51 recombinase): biochemical pActivity 6.21
- SENP7 (SUMO specific peptidase 7): biochemical pActivity 5.33
- ALDH1A1 (aldehyde dehydrogenase 1 family member A1): biochemical pActivity 4.4
- SENP8 (SUMO peptidase family member, NEDD8 specific): biochemical pActivity 5.26
- TDP2 (tyrosyl-DNA phosphodiesterase 2): biochemical pActivity 5.34
- TGR: biochemical pActivity 4.4
- FBXO3 (F-box protein 3): biochemical pActivity 6.75
- HSD17B10 (hydroxysteroid 17-beta dehydrogenase 10): biochemical pActivity 4.5
- CASP3 (caspase 3): biochemical pActivity 6.04
- SENP6 (SUMO specific peptidase 6): biochemical pActivity 5.73
- RAD52 (RAD52 DNA repair protein): biochemical pActivity 5.67
- DNAB: biochemical pActivity 5.62
